# actin filament branching

Organism: Gallus gallus
Source: Gene Ontology annotations
Aspect: biological process
Evidence codes: IEA electronic annotation

The formation of daughter actin filament branches at an angle on the sides of preexisting mother filaments.

Genes annotated directly (1):
- CORO1B (coronin 1B): involved in, IEA

Identifier: GO:0090135
Parent terms: is a actin filament organization
